Organism: Schizosaccharomyces pombe
Source: PomBase single-locus phenotype annotations

Genes whose perturbation gives this phenotype (5):
- pab1 (serine/threonine protein phosphatase PP2A regulatory subunit B-55 Pab1): pab1delta (deletion, Other) PMID:25487150
- par1 (serine/threonine protein phosphatase PP2A regulatory subunit B-56 Par1): par1delta (deletion, Other) PMID:25487150
- pof3 (F-box protein Pof3): pof3delta (deletion, microscopy) PMID:23349636
- rqh1 (RecQ type DNA helicase Rqh1): rqh1-G804D (amino_acid_mutation, Not assayed or wild type, microscopy) PMID:32541066
- swi1 (replication fork protection complex subunit Swi1): swi1delta (deletion, microscopy) PMID:23349636

Phenotype: cut, elongated cell
An inviable phenotype in which a cell enters mitosis when longer than wild type, and then septates to give rise to a cut phenotype. In a cut phenotype, a cell undergoes septation despite abnormal mitosis such that the septum physically divides the nucleus into two parts.
Identifier: FYPO:0001054
Synonyms: cut following delayed onset of mitosis; cut, elongated cell during vegetative growth; cut, long cell; elongated cut cell; septation following abnormal nuclear division, long cell
Parent terms: is a inviable elongated vegetative cell; is a cut with abnormal chromosome segregation
